# inhibitory synapse assembly

Organism: Rattus norvegicus
Source: Gene Ontology annotations
Aspect: biological process
Evidence codes: IBA biological aspect of ancestor; IEA electronic annotation; ISO sequence orthology; ISS sequence or structural similarity

The aggregation, arrangement and bonding together of a set of components to form an inhibitory synapse.

Genes annotated directly (9):
- Clstn3 (calsyntenin 3): involved in, ISS; ISO
- Fgf13 (fibroblast growth factor 13): involved in, ISS; IEA; ISO
- Gabra1 (gamma-aminobutyric acid type A receptor subunit alpha 1): involved in, ISS; IBA; ISO
- Gabra2 (gamma-aminobutyric acid type A receptor subunit alpha 2): involved in, ISS; IBA; ISO
- Gabrb2 (gamma-aminobutyric acid type A receptor subunit beta 2): involved in, ISS; ISO
- Gabrb3 (gamma-aminobutyric acid type A receptor subunit beta 3): involved in, ISS; ISO
- Gabrg2 (gamma-aminobutyric acid type A receptor subunit gamma 2): involved in, ISS; IBA; ISO
- Mdga1 (MAM domain containing glycosylphosphatidylinositol anchor 1): acts upstream of or within, ISO
- Npas4 (neuronal PAS domain protein 4): involved in, ISS; IEA; ISO

Genes annotated directly: involved in, ISO (4):
Clstn2, Cntnap2, Hapln4, Lgi2

Genes annotated directly: involved in, IEA; ISO (5):
- Cbln4 (cerebellin 4 precursor)
- Dag1 (dystroglycan 1)
- Nlgn2 (neuroligin 2)
- Plxnb1 (plexin B1)
- Srgap2 (SLIT-ROBO Rho GTPase activating protein 2)

Genes annotated directly: involved in, IBA (7):
Gabra6, Gabra4, Gabre, Gabra3, Gabrg1, Gabra5, Gabrg3

Identifier: GO:1904862
Synonyms: inhibitory synapse formation
Parent terms: is a synapse assembly
